Organism: Rattus norvegicus
Source: Alliance of Genome Resources disease annotations
Evidence codes: IEA electronic annotation

Associated genes (1):
- Ctsa (cathepsin A): implicated via orthology, IEA based on CTSA (Hsa)

Disease: galactosialidosis
A lysosomal storage disease that is characterized by combined deficiency of beta-galactosidase and neuraminidase that has material basis in homozygous or compound heterozygous mutation in the CTSA gene on chromosome 20q13.
Identifier: DOID:0080540
Synonyms: cathepsin A deficiency; COMBINED DEFICIENCY OF SIALIDASE AND BETA GALACTOSIDASE; deficiency of cathepsin A; Goldberg syndrome; GSL; Lysosomal Protective Protein Deficiency
Parent terms: is a lysosomal storage disease
